# chr12 109544541 109618336

Organism: Mus musculus
Source: miEAA, miRBase Cluster precursor

microRNAs (20):
- mmu-mir-1188
- mmu-mir-127
- mmu-mir-136
- mmu-mir-1906-1
- mmu-mir-3070-1
- mmu-mir-3070-2
- mmu-mir-3071
- mmu-mir-337
- mmu-mir-341
- mmu-mir-3544
- mmu-mir-370
- mmu-mir-431
- mmu-mir-432
- mmu-mir-433
- mmu-mir-434
- mmu-mir-493
- mmu-mir-540
- mmu-mir-665
- mmu-mir-673
- mmu-mir-770
